Adenomyoma
Homo sapiens, DisGeNET, all sources

UMLS: C0206622
Class: Neoplastic Process

Score below 0.1, mostly text-mined (6):
CCND1, CDKN1A, CTNNB1, MLH1, MME, STK11
